Organism: Mus musculus
Source: miEAA, GO Annotations indirect mature

microRNAs (2):
mmu-miR-376b-3p, mmu-miR-3112-5p

microRNA set: negative regulation of eosinophil degranulation (GO:0043310)
